replication fork arrest
Mus musculus, Gene Ontology annotations

Any process that stops, prevents, or reduces the frequency, rate or extent of DNA replication by impeding the progress of the DNA replication fork. Replication fork arrest is one of the 'quality control' processes ensuring that DNA-dependent DNA replication occurs correctly. DNA replication fork arrest during DNA-dependent DNA replication is not known to occur outside of cases where a replication error needs to be prevented or corrected.

Identifier: GO:0043111
Synonyms: negative regulation of DNA replication at replication fork barrier; replication fork blocking; replication fork stalling
Parent terms: is a DNA-templated DNA replication maintenance of fidelity; is a negative regulation of DNA-templated DNA replication
Aspect: biological process
Evidence codes: IBA biological aspect of ancestor

Genes annotated directly (2):
- Timeless (timeless circadian clock 1): involved in, IBA
- Tipin (timeless interacting protein): involved in, IBA
